Transcription factor: NEUROG1 (neurogenin 1)
Species: Homo sapiens
Database: ChEA3, ARCHS4 co-expression library
Content: the 300 genes whose expression follows the factor's most closely across public RNA-seq samples

Co-expressed genes (300):
XKR7, NHLH1, DLL3, MDGA1, PCBP4, IGFBPL1, CDKN1C, DRD2, PRPH, BTBD17, TLX3, FIGNL2, RCOR2, CHST8, NEUROD4, DISP3, HES6, DBN1, ELAVL3, EBF3, INSM1, GRM2, PKDCC, ADAM11, TP53I11,
OLIG3, ONECUT2, DPYSL4, NTRK1, PTPRS, TUBB3, PPP1R17, AFAP1, SSBP3, FSCN1, NKAIN1, GPR153, IGDCC3, RARRES2P10, ROBO1, GPC2, CELSR3, CHRNA3, CACNA1H, TMEM132E, PHF21B, EYA2, RHBDL3, ASIC1, UNCX,
NHLH2, BHLHE23, PLPPR3, NEFM, CAMKV, MAP6, CRMP1, CBFA2T2, CRACD, CHD4, ARID3B, MICAL1, FNDC5, ACAP3, MYT1, ANK2, VAV2, PLD3, SHOX2, RND2, CIB2, KALRN, P2RX3, BRSK2, ELFN1,
TLCD3B, WNK2, FEZF2, NUMBL, CELF3, LHX5, INA, EFS, FAM171A1, NPR2, KIF19, CECR2, TMEM169, DMRTA1, SMARCA4, BCL7A, CHRNA4, TMEFF1, SEMA6B, SHD, KIF5C, ZDHHC22, SCRT1, CHD7, CKB,
ELAVL4, HDAC5, PLCH2, CDH24, TAGLN3, MAP1B, ATP2B3, MYCL, L1CAM, LINGO1, SPSB4, STMN3, DRAXIN, CHRNB4, CILP2, BICD1, ZNF423, PLAAT1, RALGDS, MTCL3, APC2, TLE1, SDK1, ACLY, RIMS4,
ADAMTS7, EIF4BP1, GFRA1, SNN, EBF2, TRAK1, SHC2, LRFN1, TMEM132A, SPTBN2, WFIKKN1, NES, TMEM200C, KLHDC8A, KIRREL2, GRM4, SRRM4, INSM2, THSD7B, LZTS1, EOMES, TBC1D16, LHX2, MYO18A, FAM110A,
HMGB1P22, PTPRU, BASP1, ZBTB46, ATP1A3, MAP4K4, MARCKSL1, IGSF9B, CCNJL, MDK, CNIH2, RPL7P9, PCDHB5, RPS15AP38, MMP23B, SLC44A3, KDM4B, LSS, CCNO, CARMIL3, REM2, PALM, GNG8, TRIM62, TCP10L,
NTF3, ISLR2, KLHL35, CNTFR, ZNF618, KCNQ2, DCTN1, MAPK8IP1, ALMS1P1, CBFA2T3, KRTAP5-10, CPNE9, HS6ST1, ADD2, NKAIN4, GDI1, PPP2R5B, FAM171A2, RTN4RL1, CTXN1, SHF, KCNN1, CDC16, SLC8A2, TSPAN9,
NOVA2, FOXN4, MEX3A, DYNC1H1, PPP1R14A, HIC2, NACAD, PIP5K1C, RTN4RL2, FAM219A, ZNF48, HMGB1P27, GSE1, LEMD1, GPRIN3, TMEM198, MAP1A, STMN4, TCAF1, DRGX, B4GALNT4, H3P6, EBF1, MIB1, TUBA1A,
KLC1, SORCS2, GDAP1L1, TMEM121B, TUBB2B, MIDN, FEZF1, CDC42EP4, ZNF219, EPB41L3, AGAP1, DPYSL5, DYNLT4, TSPAN11, ELAVL2, DDAH2, GPRIN1, TSPAN18, IFFO2, NECAB3, NEO1, SUSD2, DOC2B, PTH2, GPR173,
SEZ6L2, PLXNA1, DCHS2, EFNA2, TMEM120B, GABRB3, DNAJB5, RTN2, SEPTIN11, EPHB2, NYNRIN, IGLON5, ZNF470, ATCAY, GREB1L, DMRTA2, KAT6B, DOCK6, GADD45G, FAM131B, ARID3A, IGF2BP1, TP53INP2, PCDHB2, IGSF3,
FADS2, AGPAT4, LIN28B, DUSP8, APBA2, MAPK8, NGFR, SPTBN4, COL26A1, TTLL6, AP2A2, SCRT2, ADGRL3, CELSR2, THBS3, PTMS, CHRNB2, AUTS2, ANKRD13B, KLHL25, CABP7, DACH1, CERK, OR8K1, BCR
